Organism: Homo sapiens
Source: ChEA3 tissue library, all tissues
Content: genes co-expressed with the factor in samples of this tissue

Co-expressed genes (300):
BIRC6, RIF1, CEP350, SMG1, RANBP2, MACF1, PRKDC, SYNE2, MDN1, HERC1, VPS13C, ZNF460, NSD1, UBR5, NF1, ALMS1, SMG1P1, PLCG2, RBM15, BRWD1, RNF169, USP34, TASOR2, ATM, VPS13D,
TPR, SMAD2, MDM4, KAT6A, MED13, BLTP1, CEP192, NIPBL, PTAR1, KMT2C, BDP1, USP24, MYCBP2, NUFIP2, TAOK1, RPAP2, VPS13B, CPLANE1, FANCD2, XRCC2, NUP155, INTU, ZBTB37, HEATR1, AP000769.1,
LRRC37A4P, ZBED6, ASB3, DDX6, TASOR, ARHGEF10, PCM1, ZNF121, UTRN, ICE1, TIGD1, ITPR2, FRK, PHC3, UBN2, BTAF1, PLEKHA5, KMT2A, ARIH1, REV3L, FAM241A, SFT2D2, ZNF493, DMXL1, PANK3,
ANKRD17, ZNF445, FRYL, PHIP, DST, VDAC1P8, ZNF587, DDHD1, CNOT1, HELZ, SMG1P3, RP11-124L9.2, PLAG1, KIAA1328, AFG2A, BLOC1S6, HOOK3, LRP6, ZNF780B, WDFY3, AHCTF1, HUWE1, AGO3, KNTC1, TTL,
VPS13A, ZNF37A, CFAP251, N4BP2L2, SPG11, SHPRH, NUBPL, HELB, DICER1, SALL4, ARHGAP11B, ANAPC1, MMS22L, RIMBP3C, MIPOL1, ASPM, CHD1, CENPC, PDS5A, LRBA, ARID2, MTRNR2L1, RLIM, SACS, RC3H2,
SPECC1, ANKRD36, ARK2C, ATF6, UTP20, RREB1, ERBIN, EIF4B, MFN1, SRGAP1, DENND4C, PRR14L, MYO9A, BOD1L1, MAS1, MPV17L, ZBTB20, MPHOSPH9, PIK3C2A, USP37, MBD5, FEM1A, CPEB1, COG8, ZNF264,
IBA57, ZNF451, SNX13, PIAS2, B4GALNT2, RICTOR, GCM1, XPO1, LRIG2, REST, PATJ, SCAF11, TRPM7, MCM8, RP11-354K4.1, ODF2L, AVL9, AC008686.1, SETD2, DNAJC10, RBM28, ATR, POLA1, AC079741.2, FUBP1,
ATXN3, ERVW-1, ZMYM2, BCLAF1, TRIM33, ATP9B, HAPSTR1, DPY19L3, ATAD5, CEP295, LPP, GSTO2, HNRNPU, NR2C2, WDR43, ZNF507, STARD9, ARID1B, ZNF431, CFAP54, RALGAPA1, ADAMTSL3, ZNF280D, ZNF678, CLN5,
THADA, KDM5A, PCF11, U2SURP, ZNF519, AKAP13, TTC17, RTTN, CPSF2, GAN, HECTD1, LNPEP, TOR1AIP2, POLR2J3, SCML2P2, TNRC6B, CHML, TMEM161B, CHD6, HERC2, ZNF621, ZNF891, ZFYVE16, ACOT11, NRSN1,
RP11-329N22.2, ALG10B, ZNF486, TCF20, ATAD2B, ZNF407, POU5F2, ZFX, PDE4D, NHLRC2, CLASP1, ZNF154, ZNF644, FTO, TNPO1, CEP152, DNMT3A, CEP43, JMJD1C, CCDC125, FSIP2, NFAT5, URB1, UBR4, FAM228B,
ASCC3, CHD2, GPATCH2L, TMEM45A, RP11-10O17.1, MORC4, PCNX1, REL, MED13L, BRCA2, ASTN2, GEN1, FZD5, WDPCP, ELF2, ZNF354B, MIB1, ADNP, ZZZ3, MTRNR2L6, ARFGEF1, ANKRD36BP2, ZNF543, NEDD4, MTRNR2L8,
EXOSC6, ARL17A, NUP205, XRN1, GAPVD1, FBXO22, ZC3H14, RBM39, SCAF8, H4C5, POMK, RP5-928E24.4, SLF2, SLC30A7, CCDC122, LCOR, CDK12, TAF1, PPP1R12A, SMG1P4, MKLN1, NUP98, TPP2, ZNF578, CKAP5

Transcription factor: MGA (MAX dimerization protein MGA)
